microRNA set: CXorf40B
Species: Homo sapiens
Database: miEAA, NPInter precursor

microRNAs (3):
- hsa-mir-122
- hsa-mir-421
- hsa-mir-6766
